Phenotype: increased T-helper 2 cell number
Species: Mus musculus
Database: Mouse Genome Informatics, Mammalian Phenotype annotations of single-gene genotypes
Description: greater number of the subset of the type of T-helper cell whose cytokine production promotes defense against extracellular parasites and humoral immune responses typical of allergy
Identifier: MP:0008090
Synonyms: increased helper T cell type 2 cell number; increased helper T lymphocyte type 2 cell number; increased helper T-cell type 2 cell number; increased helper T-lymphocyte type 2 cell number; increased T helper 2 cell number; increased TH2 cell number
Parent terms: is a increased CD4-positive, alpha-beta T cell number; is a abnormal T-helper 2 cell number; is a increased T-helper cell number

Genes whose perturbation gives this phenotype (12):
- Apoe (apolipoprotein E): Apoe<tm1Unc>/Apoe<tm1Unc> PMID:9541503
- Il13ra1 (interleukin 13 receptor, alpha 1): Il13ra1<tm1Twy>/Y PMID:18066066
- Il17b (interleukin 17B): Il17b<Gt(371C12)Cmhd>/Il17b<Gt(371C12)Cmhd> PMID:25888259
- Irf1 (interferon regulatory factor 1): Irf1<tm1Cwe>/Irf1<tm1Cwe> PMID:9379011
- Lat (linker for activation of T cells): Lat<tm1.1Mal>/Lat<tm1.1Mal> PMID:12065839; Lat<tm9Mal>/Lat<tm9Mal> PMID:23793062
- Mbd2 (methyl-CpG binding domain protein 2): Mbd2<tm1Bh>/Mbd2<tm1Bh> PMID:34420035
- Mir155 (microRNA 155): Mir155<tm1.1Brd>/Mir155<tm1.1Brd> PMID:17463290
- Mmp9 (matrix metallopeptidase 9): Mmp9<tm1Tvu>/Mmp9<tm1Tvu> PMID:14764732
- Ndfip1 (Nedd4 family interacting protein 1): Ndfip1<kru>/Ndfip1<kru> PMID:22547705
- Polb (polymerase (DNA directed), beta): Polb<tm1.1Jbsw>/Polb<tm1.1Jbsw> PMID:24388753
- Ptpn13 (protein tyrosine phosphatase, non-receptor type 13): Ptpn13<tm1Wjh>/Ptpn13<tm1Wjh> PMID:19107198
- Tbx21 (T-box 21): Tbx21<tm1Glm>/Tbx21<tm1Glm> PMID:11786644
